# myofibril assembly

Organism: Sus scrofa
Source: Gene Ontology annotations
Aspect: biological process
Evidence codes: IBA biological aspect of ancestor; IEA electronic annotation; ISS sequence or structural similarity

Formation of myofibrils, the repeating units of striated muscle.

Genes annotated directly (2):
- CAPN3 (calpain 3): involved in, ISS
- KLHL41 (kelch like family member 41): involved in, IEA

Genes annotated directly: involved in, IBA (10):
- FLII (FLII actin remodeling protein)
- FRMD4B (FERM domain containing 4B)
- LMOD1 (leiomodin 1)
- LMOD2 (leiomodin 2)
- MYL9 (myosin light chain 9)
- NEURL2 (neuralized E3 ubiquitin protein ligase 2)
- PGM5 (phosphoglucomutase 5)
- TMOD1 (tropomodulin 1)
- TMOD2 (tropomodulin 2)
- TMOD4 (tropomodulin 4)

Further genes annotated to more specific terms (30):
CSRP1, MYLK3, TNNT2, MYBPC3, FLNC, MYBPH, CSRP3, MYBPC2, KRT19, PDGFRB, TNNT1, PROX1, MYOM2, PDGFRA, CFLAR, MYOM3, MYOZ1, MYBPC1, NEBL, MYOZ3, SIX4, MYPN, CASQ2, CSRP2, MYOM1,
ACTA1, NRAP, CASQ1, NEB, KRT8

Identifier: GO:0030239
Parent terms: is a cellular component assembly involved in morphogenesis; is a actomyosin structure organization; is a supramolecular fiber organization; is a membraneless organelle assembly; part of striated muscle cell development
Child terms with annotated genes: skeletal myofibril assembly (4); sarcomere organization (25); cardiac myofibril assembly (8)
